# splicing

Organism: Homo sapiens
Source: Harmonizome dataset Phosphosite Textmining Biological Term Annotations
Set type: biological term
Association: protein-biological term associations by occurrence of biological term in abstracts of publications describing phosphosite on protein
Measurement: association by text-mining

The joining together, after removal of an intervening sequence composed of one or more introns, of two segments of the same RNA molecule via spliceosomal catalysis to produce an mRNA composed only of exon sequences that all came from the same primary transcript. (Gene Ontology, GO_0045292)

Genes (166):
FGFR2, TH, ATXN1, AVPR2, ODF2, GRIN1, TTN, RBCK1, SRC, MAP2K1, GPKOW, PDCL, ARNT, PECAM1, CD6, CIZ1, PTK2, MAPK8, GSK3B, AQP2, PRL, ENAH, AKT1, PTBP1, PFKFB3,
HNRNPD, L1CAM, RPS6KA2, MYLK, CREM, COIL, DDR1, PCBP1, MACROH2A1, RBM17, SLC14A2, DUT, POLR2A, KCNMA1, FCRL3, PTPN6, INSR, PPP1R1B, ESR1, ERN1, GABRG2, TP53, SRSF5, PPP1R12A, CD44,
TARDBP, RBM4, CCNL2, SYN2, TNNT2, MAPK14, BCL2L12, DNM1L, DCLK1, CHEK2, RET, PFN2, LCK, AURKC, CCNE1, ARHGAP35, CACNA1B, MAP2, MELK, PITPNB, SF3B1, MAPK7, STK11, ACIN1, C1QBP,
POLDIP3, DYRK1A, ALYREF, PDE6G, SRSF1, CD300LF, DOCK7, EIF4E, EIF2S1, SNRNP70, SGO1, MEF2D, BRCA1, AGTR1, STAT3, SF1, PRKCD, CTNND1, PDE10A, SLC12A1, RPS6, CTTN, PRKAA1, MZF1, NCBP1,
MAP2K5, MAPK3, BRAF, IGF2BP3, SIGLEC10, SRPK2, CEACAM1, MTOR, CDC5L, GRIN2A, MEF2C, NF2, NFAT5, MITF, DEK, MAPT, FYN, TUBG1, SLC12A2, RBM8A, APP, MAPK1, SPI1, EPB41, SFPQ,
DNM1, SRPK1, GABRB2, MAPKAPK2, DAPK1, MAP1B, NEDD4L, ITGA4, KHDRBS1, MYL12B, KHSRP, INCA1, HNRNPK, FMR1, ADRB3, PRPF19, CRYAB, IGF2BP1, HNRNPA1, ATF2, MEF2A, RPS6KB1, ERBB4, MYC, MYO5A,
GH1, CREB1, PRPF3, RNPS1, ATF7, ACACA, PRKACB, DAB1, MAPKAPK3, MKNK1, SYN1, CLNS1A, PTPN5, NPM1, HNRNPL, PDE4D
